Organism: Homo sapiens
Source: Enrichr library PFOCR Pathways 2023
Set type: genes read from a pathway figure of a published paper
Resource: https://pfocr.wikipathways.org/

Genes (24):
- AXL (AXL receptor tyrosine kinase)
- CCN2 (cellular communication network factor 2)
- CCND1 (cyclin D1)
- CDK1 (cyclin dependent kinase 1)
- COIL (coilin)
- DAB2 (DAB adaptor protein 2)
- DKK1 (dickkopf Wnt signaling pathway inhibitor 1)
- FGFR1 (fibroblast growth factor receptor 1)
- FGFR2 (fibroblast growth factor receptor 2)
- FGFR4 (fibroblast growth factor receptor 4)
- FOXM1 (forkhead box M1)
- FSTL1 (follistatin like 1)
- MMUT (methylmalonyl-CoA mutase)
- SERPINE1 (serpin family E member 1)
- SKP2 (S-phase kinase associated protein 2)
- SLIT2 (slit guidance ligand 2)
- SNAI2 (snail family transcriptional repressor 2)
- SOX2 (SRY-box transcription factor 2)
- SOX9 (SRY-box transcription factor 9)
- TAFAZZIN (tafazzin, phospholipid-lysophospholipid transacylase)
- TBX5 (T-box transcription factor 5)
- THBS1 (thrombospondin 1)
- VIM (vimentin)
- ZEB1 (zinc finger E-box binding homeobox 1)

Gene set: PMC6562634 F4
Study: PMC6562634
